norepinephrine-epinephrine-mediated vasodilation involved in regulation of systemic arterial blood pressure
Danio rerio, Gene Ontology annotations

A process that results in an increase in the diameter of an artery during the norepinephrine-epinephrine response to blood pressure change.

Identifier: GO:0002025
Synonyms: noradrenaline-adrenaline vasodilation involved in regulation of blood pressure; norepinephrine-epinephrine vasodilation during blood pressure regulation; vasodilation by norepinephrine-epinephrine involved in regulation of systemic arterial blood pressure
Parent terms: is a negative regulation of systemic arterial blood pressure; is a vasodilation; part of regulation of systemic arterial blood pressure by norepinephrine-epinephrine
Aspect: biological process
Evidence codes: IBA biological aspect of ancestor

Genes annotated directly (1):
- adrb3a (adrenoceptor beta 3a): involved in, IBA
